Organism: Drosophila melanogaster
Source: Alliance of Genome Resources disease annotations
Evidence codes: IEA electronic annotation

Associated genes (1):
- Cdk12 (Cyclin-dependent kinase 12): implicated via orthology, IEA based on CDK13 (Hsa), Cdk13 (Mmu)

Disease: congenital heart defects, dysmorphic facial features, and intellectual developmental disorder
A syndrome characterized by congenital heart defects, dysmorphic facial features, and impaired intellectual developmental that has material basis in heterozygous mutation in the CDK13 gene on chromosome 7p14.1.
Identifier: DOID:0112247
Synonyms: CDK13-Related CHDFIDD; CDK13-RELATED CONDITION; CDK13-Related Disorder; CHDFIDD
Parent terms: is a autosomal dominant disease; is a intellectual disability; is a congenital heart disease; is a syndrome; is a Facies; is a Developmental Disabilities; is a Craniofacial Abnormalities
